Organism: Homo sapiens
Source: Enrichr library PFOCR Pathways 2023
Set type: genes read from a pathway figure of a published paper
Resource: https://pfocr.wikipathways.org/

Genes (13):
- APC (APC regulator of Wnt signaling pathway)
- EGFR (epidermal growth factor receptor)
- FOS (Fos proto-oncogene, AP-1 transcription factor subunit)
- GRB2 (growth factor receptor bound protein 2)
- MTOR (mechanistic target of rapamycin kinase)
- PDK1 (pyruvate dehydrogenase kinase 1)
- PTEN (phosphatase and tensin homolog)
- SHH (sonic hedgehog signaling molecule)
- SMAD2 (SMAD family member 2)
- SMAD3 (SMAD family member 3)
- SMAD4 (SMAD family member 4)
- SMO (smoothened, frizzled class receptor)
- SUFU (SUFU negative regulator of hedgehog signaling)

Set: PMC7834960 F3
Study: PMC7834960
